Organism: Homo sapiens
Source: Harmonizome dataset GeneSigDB Published Gene Signatures
Set type: PubMedID
Association: gene-PubMedID associations by PubMedID of publication reporting gene signature
Measurement: association by data aggregation

Genes (8):
CD99, GPSM1, LAMB2, PPA2, PPP3CA, SMARCA1, TCEA2, TTC3

Gene set: 15994931-Table4b
Study: PMID:15994931
Link: http://genesigdb.org/genesigdb/signaturedetail.jsp?signatureId=15994931-Table4b
